Organism: Danio rerio
Source: Gene Ontology annotations
Aspect: molecular function
Evidence codes: IBA biological aspect of ancestor

Genes annotated directly (3):
- egln1b (egl-9 family hypoxia inducible factor 1b): enables, IBA
- egln1a (egl-9 family hypoxia inducible factor 1a): enables, IBA
- egln3 (egl-9 family hypoxia inducible factor 3): enables, IBA

Further genes annotated to more specific terms (7):
- p4ha3 (prolyl 4-hydroxylase, alpha polypeptide III)
- zgc:152670 (zgc:152670)
- p4ha1a (prolyl 4-hydroxylase, alpha polypeptide I a)
- p4htmb (prolyl 4-hydroxylase, transmembrane b)
- p4ha2
- egln2 (egl-9 family hypoxia inducible factor 2)
- p4ha1b (prolyl 4-hydroxylase, alpha polypeptide I b)

GO term: peptidyl-proline 4-dioxygenase activity
Catalysis of the reaction: peptidyl L-proline + 2-oxoglutarate + O2 = peptidyl trans-4-hydroxy-L-proline + succinate + CO2.
Identifier: GO:0031545
Parent terms: is a peptidyl-proline dioxygenase activity
Child terms with annotated genes: procollagen-proline 4-dioxygenase activity (5); hypoxia-inducible factor-proline dioxygenase activity (5)
